Gene list: PMC2575803__F1
Species: Homo sapiens
Database: Harmonizome dataset PFOCR Pathway Figure Associations 2024
Description: Most prominently involved biological pathways in OSCC (Pathway Figure Optical Character Recognition, )
Study: PMC2575803
Link: https://pfocr.wikipathways.org/figures/PMC2575803__F1.html
Set type: pathway
Association: protein-pathway associations extracted from figures in published literature
Measurement: association by literature curation

Genes (9):
PIAS1 TYK2 STAT1 MTOR STAT2 GP2 PIM1 MYC CRAT
